amyloplast membrane
Arabidopsis thaliana, Gene Ontology annotations

Either of the lipid bilayers that surround an amyloplast and form the amyloplast envelope.

Identifier: GO:0033097
Parent terms: is a plastid membrane; part of amyloplast envelope
Aspect: cellular component
Evidence codes: IEA electronic annotation

Genes annotated directly (1):
- SCY2 (SecY protein transport family protein): located in, IEA
